Organism: Rattus norvegicus
Source: miEAA, GO Annotations indirect mature

microRNAs (1):
rno-miR-27a-3p

microRNA set: behavioral response to nicotine (GO:0035095)
